Organism: Mus musculus
Source: singleCellBase
Tissue: Skin

Markers, PMID 30930146 (2):
- Mrc1 (mannose receptor, C type 1)
- Cd163 (CD163 antigen)

Cell type: NA, Skin
Subtypes: M2
Papers: A Subset of TREM2+ Dermal Macrophages Secretes Oncostatin M to Maintain Hair Follicle Stem Cell Quiescence and Inhibit Hair Growth
